Organism: Homo sapiens
Source: miEAA, NPInter precursor

microRNAs (3):
hsa-mir-196a-2, hsa-mir-32, hsa-mir-6807

microRNA set: RP11-196G18.22
